microRNA set: trans-Golgi network transport vesicle membrane (GO:0012510)
Species: Mus musculus
Database: miEAA, GO Annotations indirect mature

microRNAs (6):
mmu-miR-126a-5p, mmu-miR-149-5p, mmu-miR-19b-3p, mmu-miR-24-3p, mmu-miR-3065-5p, mmu-miR-9-5p
